# quetiapine

Organism: Homo sapiens
Source: Harmonizome dataset CTD Gene-Chemical Interactions
Set type: chemical
Association: gene-chemical associations by manual literature curation
Measurement: association by literature curation

A dibenzothiazepine that has formula C21H25N3O2S. (Chemical Entities of Biological Interest Ontology, CHEBI_8707)

Genes (13):
- CAT (catalase)
- CYP3A4 (cytochrome P450 family 3 subfamily A member 4)
- HTR2A (5-hydroxytryptamine receptor 2A)
- BAX (BCL2 associated X, apoptosis regulator)
- DRD2 (dopamine receptor D2)
- APP (amyloid beta precursor protein)
- BDNF (brain derived neurotrophic factor)
- SOD1 (superoxide dismutase 1)
- KCNH2 (potassium voltage-gated channel subfamily H member 2)
- PRL (prolactin)
- MBP (myelin basic protein)
- ABCG2 (ATP binding cassette subfamily G member 2 (JR blood group))
- ABCB1 (ATP binding cassette subfamily B member 1)

Link: http://ctdbase.org/detail.go?type=chem&acc=C069541
